glycerone kinase activity
Caenorhabditis elegans, Gene Ontology annotations

Catalysis of the reaction: ATP + glycerone = ADP + glycerone phosphate + 2 H+.

Identifier: GO:0004371
Parent terms: is a kinase activity; is a phosphotransferase activity, alcohol group as acceptor
Aspect: molecular function
Evidence codes: IBA biological aspect of ancestor; IEA electronic annotation

Genes annotated directly (1):
- W02H5.8 (Triokinase/FMN cyclase): enables, IEA; IBA
